Transcription factor: RAG1 (recombination activating 1)
Species: Homo sapiens
Database: ChEA3 tissue library, all tissues
Content: genes co-expressed with the factor in samples of this tissue

Co-expressed genes (300):
RAG2, DNTT, TRGV5P, LCN6, TP53INP1, BACH2, GALNT7, TOP2B, CD79B, TIGD2, IGHV5-78, TRIM64B, RP11-451O13.1, GAB1, ABHD13, CCDC121, DRD3, RP11-12J10.3, YBX3P1, AC069282.6, AC092106.1, RPA4, GCNT7, RP11-6L6.2, CSGALNACT1,
SNRPD2P1, BLNK, VPREB3, TSLIG2, TARBP1, ARL5A, KLF10, LDLRAD4, PPP1R26P1, PIK3AP1, BRI3BPP1, RP11-536C10.1, CTBP2P6, RP11-548K12.6, ZNF22, RP11-420K14.6, WNT1, CTD-2224J9.8, MYB, GPX6, LEF1, SLC25A46, CDK6, MME, NR2C2,
KARS1P3, USP15, AC009133.23, HMCES, LAPTM5, AOX2P, SLC25A24, ZNF391, WASHC4, RP11-569A2.2, TMEM167B, EIF2AK3, ZCCHC3, YTHDC2, RP11-717K11.2, NUP88, RBM43, GALNT4, SOCS5, MYLIP, AFG2B, CTD-2647E9.1, ARPP21, CEP43, ZNF736,
ELOCP19, UBASH3B, ACSS1, RPS6KA1, C21orf91, ADAM10, ENPP4, PAPOLA, TRGV4, IGHJ6, RP5-882O7.4, SMAD1, PAWR, PAXBP1, FNBP4, NACAP7, UHRF1, SMIM3, PLEKHF2, USO1, RCSD1, IFT74, IPO13, TCL1B, IFI16,
TFDP2, CBX3, CYFIP2, AFAP1L2, GNA13, RIOK2, RP11-974F13.1, STT3B, RP11-218F4.2, RSL24D1P8, ZCCHC7, PAX5, ZMYM5, SLFN11, DTX1, CH507-9B2.9, QRSL1, MAN1A1, RP11-326A19.5, ZFAT, CMAHP, LEAP2, DUSP8P5, ZNF514, GAPT,
EBF1, LINC00680, AC107081.1, TAF7, IKBKB, PIK3CG, ROCK2, STK26, RPL12P44, POM121L7P, ACBD6, CD72, VPS26B, OR10R2, RNF212B, CEP95, SEC24B, TBC1D5, SH2D4B, P2RY14, USF3, CCT8, LDC1P, GALNT14, DYNLT2,
MICU2, HSDL1, IKZF1, RPL5P35, HPS4, ZNF254, ANKRD17, PIKFYVE, PHF2, CARINH, HMGB1P20, BAHCC1, THRAP3P1, VPS4B, MAS1, RPS17P5, HDAC4, CHD9, MDFIC, ZNF207, CD74, RPL12P15, RP11-481A20.10, DTNBP1, RP1-272E8.1,
ABCC13, OSBPL3, RP11-366M4.11, SNX29, TAPBPL, ZNF548, TAPT1, PTPDC1, RP11-139K1.2, DNASE1L1, ARK2C, MZB1, NUDT17, COG3, LRRFIP1, RP11-401N16.2, EEF1A1P31, MTHFSD, ADA, MIS18BP1, URAHP, LBR, PM20D2, NOD1, WASH4P,
SEPTIN14, MILR1, ALKAL2, CARNMT1, CCND3, SLC30A5, RPL23AP69, ZNF117, WRAP53, ANTXRLP1, NT5DC1, PREPL, BCL11A, PAK2, RP11-447H19.3, TCF3, TRBV11-1, RNFT1, KLHDC2, CLK4, RBM26, ATP11B, ZNF627, SOCS2, SLC4A7,
NOL9, NPM1P33, RBM15, SH3TC1, HLA-DMA, MAP3K19, IRAG2, RP11-490G8.1, PTPRE, PSPC1, JADE2, ZNF43, UTP3, WDR97, ZC3H3, SMAD4, RP11-745A24.2, OTUD1, SCAI, MSI2, RP11-49C9.2, RP11-380G5.3, NMD3, IGLL1, RGPD4,
CLDN14, PMAIP1, H2BC12L, TMEM263, PKD2, BNIP3P11, BTBD7, ZNF609, TRAPPC8, ADGRE4P, RP11-704M14.2, RANBP9, UBL3, SELENOF, RP11-344P13.3, CDC42EP2, FOXO1, RP11-271C24.3, CTB-1048E9.7, COG8, APBA3, MPHOSPH9, CTB-102L5.4, UBE2J1, MEF2A,
CERKL, PMS1, LHPP, CSF2RA, RRP8, PTH2R, RANBP10, C11orf71, SSBP2, AC008686.1, UBFD1, TMEM123, E2F2, VDAC1P8, UNKL, RP11-262D11.2, YPEL4, FBXO4, NPM1P25, SLC2A9, CYP2U1, CTU1, HGH1, RPL17P41, ZBTB45
